hypomyelinating leukodystrophy 16
Xenopus tropicalis, Alliance of Genome Resources disease annotations

A hypomyelinating leukodystrophy characterized by onset of hypotonia, nystagmus, and mildly delayed motor development in infancy that has material basis in heterozygous mutation in the TMEM106B gene on chromosome 7p21.

Identifier: DOID:0070405
Synonyms: HLD16; TMEM106B-RELATED CONDITION
Parent terms: is a autosomal dominant disease; is a hypomyelinating leukodystrophy
Evidence codes: IEA electronic annotation

Associated genes (1):
- tmem106b (transmembrane protein 106B): implicated via orthology, IEA based on TMEM106B (Hsa)
